# preribosome, small subunit precursor

Organism: Candida dubliniensis CD36
Source: Gene Ontology annotations
Aspect: cellular component
Evidence codes: IEA electronic annotation

A preribosomal complex consisting of 20S pre-rRNA, ribosomal proteins including late-associating small subunit proteins, and associated proteins; a precursor of the eukaryotic cytoplasmic small ribosomal subunit.

Genes annotated directly (1):
- CD36_86730 (uncharacterized protein): part of, IEA

Identifier: GO:0030688
Parent terms: is a preribosome
